positive regulation of vasoconstriction
Xenopus laevis, Gene Ontology annotations

Any process that activates or increases the frequency, rate or extent of vasoconstriction.

Identifier: GO:0045907
Synonyms: up regulation of vasoconstriction; up-regulation of vasoconstriction; upregulation of vasoconstriction
Parent terms: is a regulation of vasoconstriction; is a positive regulation of multicellular organismal process
Regulates: positively regulates vasoconstriction
Aspect: biological process
Evidence codes: IEA electronic annotation

Genes annotated directly (2):
- hrh1.L (histamine receptor H1 L homeolog): acts upstream of or within, IEA
- hrh1.S (histamine receptor H1 S homeolog): acts upstream of or within, IEA
